# phosphate ion binding

Organism: Bos taurus
Source: Gene Ontology annotations
Aspect: molecular function
Evidence codes: IEA electronic annotation; ISS sequence or structural similarity

Binding to a phosphate ion.

Genes annotated directly (4):
- G6PC1 (glucose-6-phosphatase catalytic subunit 1): enables, IEA
- RELA (RELA proto-oncogene, NF-kB subunit): enables, IEA
- MTHFD2 (methylenetetrahydrofolate dehydrogenase (NADP+ dependent) 2, methenyltetrahydrofolate cyclohydrolase): enables, IEA; ISS
- SLC34A2 (solute carrier family 34 member 2): enables, IEA; ISS

Identifier: GO:0042301
Parent terms: is a anion binding
